Organism: Drosophila melanogaster
Source: Gene Ontology annotations
Aspect: biological process
Evidence codes: IMP mutant phenotype

Genes annotated directly (2):
- NT1 (Neurotrophin 1): involved in, IMP PMID:19018662
- spz5 (spatzle 5): involved in, IMP PMID:19018662

GO term: regulation of neuronal synaptic plasticity in response to neurotrophin
The process in which a neurotrophic factor induces neuronal synaptic plasticity, the ability of neuronal synapses to change as circumstances require. They may alter function, such as increasing or decreasing their sensitivity, or they may increase or decrease in actual numbers.
Identifier: GO:0031637
Synonyms: neurotrophin-induced neuronal synaptic plasticity
Parent terms: is a regulation of neuronal synaptic plasticity
